# positive regulation of thymocyte apoptotic process (GO:0070245)

Organism: Rattus norvegicus
Source: miEAA, GO Annotations indirect mature

microRNAs (5):
- rno-miR-181a-5p
- rno-miR-30a-5p
- rno-miR-30b-5p
- rno-miR-30c-5p
- rno-miR-34a-5p
